Organism: Homo sapiens
Source: Harmonizome dataset HMDB Metabolites of Enzymes
Set type: metabolite
Association: protein-metabolite associations by manual literature curation
Measurement: association by literature curation

Genes (34):
APOA1, APOA4, APOA5, APOB, APOC3, APOE, CD36, CEL, CES1, CETP, CPT1A, CPT1B, CPT2, DGAT1, DGAT2, LIPA, LIPC, LIPE, LIPF, LIPG, LPL, MGLL, MOGAT1, MOGAT2, MOGAT3,
MTTP, P4HB, PLB1, PNLIP, PNLIPRP1, PNLIPRP2, PNPLA3, PNPLA4, SLC27A1

Set: TG(20:1(11Z)/20:1(11Z)/18:2(9Z,12Z))
Link: http://www.hmdb.ca/metabolites/HMDB50513
